Organism: Rattus norvegicus
Source: Gene Ontology annotations
Aspect: biological process
Evidence codes: ISO sequence orthology

Genes annotated directly (1):
- Cast (calpastatin): involved in, ISO

Further genes annotated to more specific terms (11):
Rims1 Bsn Pcdh17 Erc2 Erc1 Rimbp2 Rims3 Pclo Rab3a Rims2 Ctbp2

GO term: presynaptic active zone organization
A process that results in the assembly, arrangement of constituent parts, or disassembly of a presynaptic active zone.
Identifier: GO:1990709
Synonyms: presynaptic active zone organisation
Parent terms: is a cellular component organization; part of synapse organization
Child terms with annotated genes: maintenance of presynaptic active zone structure (10); presynaptic active zone assembly (3)
